# alpha-(1,2)-fucosyltransferase activity

Organism: Homo sapiens
Source: Gene Ontology annotations
Aspect: molecular function
Evidence codes: IEA electronic annotation; ISS sequence or structural similarity

Catalysis of the transfer of an L-fucosyl group from GDP-beta-L-fucose to an acceptor molecule to form an alpha-(1->2) linkage.

Genes annotated directly (2):
- FUT1 (fucosyltransferase 1 (H blood group)): enables, ISS; IEA
- FUT2 (fucosyltransferase 2 (H blood group)): enables, ISS; IEA

Identifier: GO:0031127
Synonyms: alpha-(1->2)-fucosyltransferase activity; alpha-1,2-fucosyltransferase activity
Parent terms: is a fucosyltransferase activity
Child terms with annotated genes: galactoside 2-alpha-L-fucosyltransferase activity (2)
